# myosin binding

Organism: Schizosaccharomyces pombe
Source: Gene Ontology annotations
Aspect: molecular function
Evidence codes: IPI physical interaction; ISO sequence orthology

Binding to a myosin; myosins are any of a superfamily of molecular motor proteins that bind to actin and use the energy of ATP hydrolysis to generate force and movement along actin filaments.

Genes annotated directly (2):
- rlc1 (myosin II regulatory light chain Rlc1): enables, IPI with myo2 PMID:11056543; IPI with myp2 PMID:11069761
- rng3 (UCS-domain protein Rng3): enables, ISO PMID:12725728

Further genes annotated to more specific terms (2):
- bbc1 (SH3 domain-containing protein)
- sro7 (Lgl family protein)

Identifier: GO:0017022
Parent terms: is a cytoskeletal protein binding
Child terms with annotated genes: myosin I binding (1); myosin heavy chain binding (1); myosin II binding (1)
